Organism: Homo sapiens
Source: Harmonizome dataset JASPAR Predicted Human Transcription Factor Targets 2025
Set type: transcription factor
Association: target gene-transcription factor associations predicted using known transcription factor binding site motifs
Measurement: association by computational motif search

Genes (2500):
H3C7, H4C15, PRR20E, SLC39A13-AS1, OPN1MW3, H2AC11, SPNS1, ITM2C, H2BC4, SCGB1C2, ASMT, PPAN-P2RY11, LGALS7B, TNFRSF6B, CCM2, CADPS, SOAT1, DCAF12L1, GALNT15, CRELD1, KLC3, NPIPA8, CT45A8, RGS9BP, SMIM29,
TPGS1, FAM110A, CHAMP1, METAP1, TMEM184A, HNF1A, VPS72, KCTD11, TSPO, SLC25A2, FAM25G, NIPA1, FOXS1, CDHR4, PPP1R3F, AURKAIP1, LMNB2, PCDH10, FSCN2, SBK3, RTEL1, STMN3, DCAF12L2, NCF4, PPOX,
TUBB4B, LDLR, PLD6, SPDEF, SEBOX, S100A9, MAP4K2, ZDHHC18, FEM1C, CALHM1, CREB3L4, LRP5, SCGB1D1, FIBCD1, ANXA8L1, DMKN, FLNA, GRID2IP, ATOH8, MESP1, PROC, ACTRT1, HAUS7, PLXNB3, CER1,
AKR7A3, SOCS4, PMEPA1, SOD1, KRT71, NMRK1, LY75-CD302, SPINT4, HRNR, KRT17, MOGAT2, ADA2, DDTL, LRRC14B, CROCC2, APOC1, NECTIN4, STXBP6, PRKCSH, BICD2, PRTN3, MLXIPL, ZBTB47, ANHX, ZNF736,
TECPR1, IP6K2, GSDMB, POTEB3, ADCY8, RRP1B, FBF1, WSCD2, SPANXA2, ANKRD44, CNRIP1, CLIC3, IL11RA, METTL27, DESI2, MPC1, SCGB2A1, GALNT18, GLS2, UBL4A, RETSAT, THEM5, MRPL41, GTSF1L, TCL1B,
USP32, MIURF, FAM184A, ACTG1, PDHX, ZP3, DNM2, PDE10A, AIFM2, CRACR2B, SULT1A1, RNASE3, SUSD3, RTN4R, SPACA7, PDE8B, EMD, FABP3, KANSL1, ALAS1, SYT17, SLC24A4, BRI3BP, ATP8B3, GALP,
TBC1D9, DHH, TMPRSS4, FMNL3, PRAMEF26, DOK7, PITPNM1, TMEM47, CCL24, PDZD2, AVPR1A, MYOG, NFE2L3, SLC25A15, ATP1A4, VTN, TUBB, TCEAL6, CYP4F11, ALDH3B2, CTDSP1, LTB4R, CIDEB, MC1R, SARDH,
YPEL2, IFRD2, USP19, ZNF79, ERICH4, ELMOD3, ARHGEF19, PTGES, SOCS3, CRIP2, BTC, MYMK, GLYAT, EPHA8, PPM1K, MRPL37, AP2A2, THPO, PIGU, PCK1, GAS2L2, LEPROT, DMAP1, ZMIZ1, PHYHD1,
PDK3, TBC1D10A, LCTL, TMPRSS9, ASB16, ALPP, TRIM68, MICALL1, FXYD7, NMT1, WDR6, GPR20, ADARB2, RAPSN, C1QTNF3, SNX19, DPPA5, EDC4, PLPP7, GSTT2, FRMPD3, CCDC157, HDAC4, ASMTL, TOM1L2,
GAL3ST3, MAFF, CCDC166, RHOT2, GBGT1, PSMD5, DNAH17, HIPK4, MUC2, GPRASP2, PVALEF, SMTNL1, PCNX4, NUP188, DOLK, CT45A7, SLPI, REXO2, APOBEC3H, PRSS53, PEX6, GPR155, RCAN2, GCC1, ARRB1,
CD8B, LGALS9C, UBE2L3, LRRC49, IL21R, GSG1L2, TDP1, TMEM18, AKR1B10, STOM, MOCOS, CDPF1, GLDN, PDXP, SLC10A1, LBP, SLC25A34, KRTAP27-1, TMIE, SELENBP1, CDCA8, AIRIM, PERM1, HTR3D, TRPV6,
CLDN22, ARHGAP23, PCDH11Y, CERS6, TICRR, GPR152, HOGA1, YJEFN3, IRF2BP1, BLK, USP48, CGB7, SULT1C4, GPR119, FBXO15, AK1, PPP1R3B, VEGFA, PLCXD3, ALDH6A1, LIN52, PKD1L1, GNB3, IL31, PRSS21,
CYP1A1, NBPF10, SEMA4A, H2AB2, HR, PLA2G1B, CABP2, PTX4, CDIN1, CDK18, ABCB6, F8A3, TIMM21, C1QTNF8, CFB, JKAMP, CADM3, FAAP20, TUSC2, CBLN4, DNPEP, ADAMTSL2, ZNF569, MYO15B, ZNF395,
TMEM115, KBTBD7, ATF5, CCDC197, MINDY1, PRUNE1, PNPLA7, PLEKHG4, MZB1, DPEP2NB, FAM187B, SPSB3, ST20-MTHFS, MUC3B, TFF2, MCCC1, FA2H, PSAPL1, GUCA1ANB-GUCA1A, DDO, NANOGNB, SLC39A1, GPNMB, PHGDH, NKX1-2,
PLEKHG6, C1QTNF1, SIGMAR1, TATDN1, ACOT6, EVPL, RORA, NPIPA6, POLR1A, SLC67A1, TNNT3, RPS3A, EML1, ERGIC1, PIWIL1, ASTN2, MLYCD, BCL2L2, DYNLRB1, FAM236C, NUDT16L1, WDR54, FAAP100, GAS1, CHGA,
ZNF761, TCF23, FICD, SSBP4, ST3GAL4, DND1, TSPY10, PPP1R35, AGXT, CACNB2, ITGA11, ERN2, PNKD, CLEC18A, STING1, PSMB2, ITIH1, OXCT1, HTR3C, GNG3, PRKCA, TPI1, NOTCH4, PRLH, PCDH20,
CEP250, MT1A, NADK2, RBMY1D, CFH, GLUL, CENPS-CORT, PLA2G4B, GET3, ARPC1A, KLHDC8A, TOGARAM1, POTEI, SLC16A3, SLC30A2, PRPF19, NLRC3, PRDM11, SEC14L3, LIME1, TTR, KRTAP11-1, TMED7-TICAM2, ATP5PD, KBTBD6,
BUB1B-PAK6, TACR1, TMEM237, TPRN, OR6J1, SLC33A1, SEC22C, FXYD4, H2AC19, GCNT2, CCDC159, PGM1, ZNF454, PDPK1, STON1-GTF2A1L, NDUFAB1, ZMYND8, SPADH, GPR151, SLC2A5, FOXRED1, SRPRA, HECTD3, PCDH11X, OR4D9,
CABP4, ELMO3, EGFL6, CYP4B1, TOR4A, MMACHC, MAMLD1, ZNF653, SLC32A1, ADPGK, MYADM, SDCBP2, PTPN20, GRID1, PXDNL, ADGRE2, TRPV1, PDE4C, TBC1D10B, EEF1AKMT4-ECE2, EVPLL, FCRLB, TIPE3, RNASE12, NPC1L1,
POLR1D, UCMA, ELF5, LY6G6F, LCN8, KLF9, SPAAR, CDH5, SYNGR4, EDN2, CLCN1, KRTAP5-11, ACCSL, MYBBP1A, PKM, VWA1, SYT14, BCDIN3D, ZNF705D, ZDHHC8, CLDN3, EMILIN1, RUSC2, SRARP, PSAT1,
TAS1R2, MPC2, TUBB2A, ERLN, SLC3A1, SPIN4, MRPS35, CFAP144, NHLH1, ZNF467, L3HYPDH, MARCHF3, MFSD2B, DMAC2L, ZNF850, MYL11, ATF7IP2, UNC13D, H2AC4, ORAI2, ABHD11, GSDMD, RAI2, RBM6, LIMA1,
PDZD4, GPD1L, TRRAP, MED15, PPP1R26, SLC35G4, TMEM39A, CELA2B, USHBP1, NKX2-4, PRSS23, EDA2R, DGKG, ABRAXAS2, SF3A1, MIPEP, EPX, GRB7, MAGED4, CT45A10, RCN3, ADAM33, DGCR6L, SLC35B1, SMARCD3,
FTCD, SCN4A, FNBP1L, MICALL2, CHFR, PPP3CA, SNAP91, ARC, XAF1, ANKRD46, PRSS36, ZNF296, ZNF469, ARTN, GLP2R, NOTCH2NLB, HNF1B, ALDH18A1, NISCH, NDUFA10, GRAP, TMC8, PRICKLE2, PSMA7, DERL2,
EME1, IL3RA, IPO13, CDA, ANKRD60, ABTB3, SERPINA12, TRABD, KIF6, ROPN1, ELANE, SASS6, TRMT13, CPSF4L, HOOK2, FOXP2, SLAMF1, SUV39H1, NUPR1, ADAM17, GAL3ST1, PLEK2, TEF, TMEM278, DHRS7C,
RIMBP3B, LGALS3, HERC5, SLC13A3, PPIL4, SPON2, LCAT, HS6ST3, ALLC, LRRC10B, KRT26, ANKRD63, GNAZ, RNF14, GUCA2A, FGF13, MRLN, ETFRF1, SMIM40, DEFB124, SFTPB, OTUD6A, IL1RAP, CAMK2B, POU3F2,
DGCR2, AMT, CDK5RAP2, KYAT1, SLC25A42, MPP2, POLR2I, CYP4F12, ITGB3BP, TSPAN32, SNRPD2, AHCYL1, RGN, EXOC3, KRTAP12-3, IKBKG, FAM174B, OR2A12, NPR2, SSR4, TUBB2B, GPR176, RNF138, POLGARF, FUOM,
ATP6V0A4, SMARCB1, LAYN, DOK3, COX18, MUC12, ST3GAL6, LHCGR, SRGAP2, H2AC6, ARMCX5-GPRASP2, MAP3K21, PSEN2, DIDO1, SPANXN2, DCAKD, PKN2, PTPN5, LOX, ASAP1, KANK4, STON1, SNX21, TNNC2, CDK16,
IGFLR1, TBX5, ADRB2, CCL21, SLC1A5, ACTC1, BMF, ZAN, GLO1, NFIL3, DCX, TNNI3, FAM120AOS, RNF186, ZG16B, ORM2, GSTZ1, UNC5B, SRGAP2B, PPIAL4E, CLK3, NRIP3, CCL19, PRX, OXER1,
TRIB3, TBC1D3G, DUT-AS1, PATE2, ZDHHC9, SAMD10, SLC25A51, SFTPA1, RALGAPA1, ZNF320, FOXE3, SSTR3, FGF1, CCN3, PER3, POMGNT1, MFSD12, SLC4A1, CBY3, LNX1, SPTBN5, CETN1, CDC25A, LY6S, UBAP1,
RGS14, FCN2, PDE11A, AMOTL2, CYP4F8, BEX2, KHDRBS2, RBM18, CA9, EXTL2, C1QA, MVB12A, NDUFB10, C1QC, SPRYD3, GAS2L1, CPAMD8, FRMD8, FAM107B, RFC5, UBE2D1, UQCC3, NTN3, RPL39, AQP12A,
PRSS12, KLHL1, CEP152, MRPS34, RAB5A, EFHB, NDUFS2, MKS1, MYOD1, HMGB3, CDC42BPG, CYB5R1, NUP210L, HRCT1, CCZ1B, SELENON, PEX5L, ASPA, NR1H3, RNF223, CDR2L, MTM1, ARFGAP3, SLC22A16, SLC75A1,
NTN5, MARCHF1, SELPLG, LMX1B, RORC, MXD3, TCEA2, NFKBIL1, SLC25A29, UQCRC1, NANOS3, NPIPA2, FXYD6-FXYD2, TSPAN13, ALOX15B, BMS1, CDC50A, INSL6, TSGA10IP, NKD2, VAPA, TIMP4, KDM8, CSRP1, SLC6A6,
ZBTB7A, PAM16, MFSD6L, MAN1B1, SOX4, STK39, DCTD, TULP4, SCAF1, PDIA2, CEP72, DNAAF2, GLE1, EPHX3, TENT5B, PLCXD1, SLC27A1, TSC1, ILRUN, FREM3, RTL5, NAPSA, KIF17, EMILIN3, RIOX1,
PCDHGA5, FAM86B2, MAPK8IP1, SLC6A16, MTCH1, ACSF2, SH2D5, MORN1, SAMD8, EFS, MAPRE1, WDR81, NLRP4, CYP3A7-CYP3A51P, ACTR3B, SLC51B, TTC27, BCR, SCGB2A2, ZPBP, HLA-A, CLEC3A, SHROOM1, SEMA3G, NPPC,
SPARCL1, SPAM1, SH3BP1, OXNAD1, KRTAP10-6, EFCAB8, HIRA, PARP14, SAXO3, UROC1, DMTF1, INS-IGF2, INS, SLC19A1, FCGR2C, GOLGA8B, NOL3, FBXO17, CEACAM6, EFCAB11, KRT38, GPRASP1, LPCAT3, SIX5, B3GALT6,
RNF4, CA6, COPS3, ISM1, TSPO2, TRAF4, RNF187, OR13C4, MFAP4, ZNF254, MPG, MAP3K3, ASPRV1, KCNG4, SYTL1, ENPP4, MRPL23, INHBA, CYP2U1, ARL17B, OSTF1, MYL3, IFNL2, PXMP4, OR13J1,
ZNF326, HTR2C, SIM1, DYNC1H1, ZKSCAN2, MFSD2A, UQCRHL, RAMP1, H2BK1, NR4A1AS, H3Y2, HOXA6, TUSC1, TREM2, MPDU1, RSL24D1, PEDS1, MOGAT1, CASQ1, VAMP1, RGS22, PRSS58, HSFX4, BLOC1S2, DUSP11,
YWHAQ, SH3BGRL, ENTHD1, ESX1, PTER, CHPF2, SFTPA2, GABRG3, CENPU, TMCC2, TRIM10, HSPA12A, SAA2, PPFIBP2, ZSWIM4, POLR2H, SEPTIN7, GLI4, GHRH, KLHL25, PRCD, MARS1, NEMP2, AKR7L, CNOT6,
TRIOBP, ADAM15, TAC4, TRAPPC9, MYO15A, CCT5, ATPSCKMT, RPS13, WNK2, ASB7, SMIM44, UPK1A, LCE7A, PER1, MRPL40, GGA3, TNFAIP2, WASHC1, RASAL1, KCNJ3, TSGA13, CATSPER4, ACAA2, NFKB2, UGT2A3,
CDNF, TIMP1, ARMC2, GPR180, TNFRSF10C, LIX1L, NPM2, KIF22, PGP, ALOX12B, COLEC12, KRT25, SLC38A10, UBQLN2, CHCHD1, BIRC7, RPL14, PPP1R9B, MAGEB6B, STAB1, FUBP3, BIN2, KAT8, SCD, ANAPC10,
COL6A2, ALKBH5, SEC14L2, MSGN1, HAMP, GMFB, SEPTIN2, SYNE3, HYCC2, ASTE1, RASSF3, AP2A1, ZNF444, ZNF197, BEST3, OR56A3, STMN2, SMIM39, UACA, TONSL, NRN1L, KIF18B, DLK2, KRT40, SERPINA9,
RBM14-RBM4, PRKD2, PIK3R1, MPZ, TMTC2, NDUFB9, ZNF775, AZIN1, PLA2G4F, JPH2, APOA4, AJM1, ST6GALNAC6, BRS3, HNRNPCL4, TMEM143, CDC42, ADGRG3, NR4A3, PABPN1L, PGAP6, RAB3GAP2, ZSCAN10, LIAT1, LCMT2,
ZBED5, SYT8, FOXRED2, RARG, IHH, GADD45A, SYBU, VPS33B, COL4A4, ATN1, PLEKHD1, CYP17A1, DENND2A, DDX3Y, HIP1R, HDGFL2, KRTAP22-1, SLC71A2, SULT1A2, COPRS, PPARA, SOHLH1, APLN, FDPS, SSX1,
NUDT8, COL5A1, ACRBP, FDX2, MCF2L2, PDCD1, SLC4A1AP, STEAP1B, RHOXF2B, PLIN4, KCNQ3, RMDN2, GGT1, TNFRSF10A, QDPR, TAS2R38, ATP5MC1, NWD1, C2CD4B, OSER1, VKORC1L1, ETNPPL, H2AC21, CNPPD1, IGLL1,
SLCO2A1, MRPL12, TMEM265, CBFA2T3, DHODH, NCAPG, ACSM3, F3, ANKRD55, ZNF185, TEX13B, POTEF, MS4A7, MS4A14, TRIP6, PPP2R3B, CEP112, FNTA, NGRN, TIAM2, DPEP3, GTF3A, AOC2, ANO9, MTSS1,
ELAPOR1, TTLL2, IL2RB, PIK3AP1, TMEM239, CGGBP1, DENND10, HOMER1, CLDN17, CX3CL1, MGAT5, RLIG1, TNK2, VKORC1, MYO5C, SLC41A1, CARD10, TATDN3, LY6H, USP17L3, USP17L8, CFAP95, TBC1D3L, MAMDC4, TNFSF13,
MT4, MAPDA, DIS3, DERL1, ADAM12, CCDC125, PPM1G, MICU3, LGALS1, FAM180B, SLC25A23, CHTF18, ERICH3, RIMBP3C, RIMBP3, PRM3, PF4, LRRC26, TARP, BCL9L, LENG9, H2BC26, PRPF38B, SOX9, TBC1D2,
SCEL, NMRK2, NEURL2, ITGA5, CAVIN3, GPR88, RANBP1, CIMAP1C, NTSR2, EFNA3, ISOC1, RHPN1, TUBA3D, BST2, MRGPRE, GALE, GPT, GLYCTK, KCNK4, ARHGAP6, SORCS2, CD109, SLC30A7, FYB2, TNPO3,
SF3A2, AKAP8L, CALB2, GPCPD1, ACHE, MAPK1, ESR1, RBPJL, CLK4, METTL9, BCAR1, HAO1, PTCHD3, TMCC3, SLC35G5, RIN1, SLC35E4, SHC3, EIF3M, PYCR2, LRRC47, CALML6, CCER2, IRX6, GALNTL6,
ITIH4, RAD18, SPDYE8, ANKRD13D, SGCA, KCNJ18, POGLUT1, CSNK1G2, TOR1A, SMAGP, SUV39H2, LHFPL3, FAM184B, FYCO1, H2BW2, GRAMD2A, MDGA2, OSBPL3, ROPN1B, UBP1, LHX3, RAB41, STK40, TBXT, DERL3,
CCDC160, CIMIP2C, FASN, COQ10A, JTB, BAG6, GRIK4, ZNF630, STARD4, LUC7L, MANBA, LRRC10, BPIFB4, MS4A13, STAT5A, DEGS1, FMO4, TCEANC2, RRBP1, ZNF562, PTPMT1, MAT2A, LMTK2, NCAPD2, EMC6,
CCDC50, ITSN2, H2AJ, MYBPC3, WRNIP1, FCN3, CAPN2, HKDC1, BOLA2B, GATAD2B, FOXJ1, NPY4R2, TUFT1, CDH22, NRTN, WDR38, TNP2, CD63, PDCD5, NUDT21, CEACAM18, OR11L1, SH2B2, TCAIM, THRA,
PTGIR, MRPL51, TAS2R41, ZNF605, RNASE13, UGGT2, POP7, SLC25A6, LRG1, CNKSR1, NIPSNAP1, NGDN, CLN3, CREG1, PINK1, ZNF34, MAP1LC3A, EXOSC1, ZDHHC16, RGS16, OR3A3, E4F1, RERE, WDR47, XXYLT1,
CDH6, CNOT3, ANKRD30A, PRLR, LDAH, MGST2, HACD2, KRT74, RAB4B, KIF26A, CD180, ZFR2, PRKN, CFAP410, CCNA2, CCL2, FRMD4B, ABCC3, FAM229A, GDI1, S100A7, IL7, PAIP1, ARHGAP45, ARL6IP5,
C5AR1, KRTAP21-1, ZNF70, GSTT4, FIBIN, PLEKHG5, POFUT4, DPH6, RUMY1, ITGA2, OR8G3, TRAM1, ZNF30, CCDC74B, DHDDS, BRSK2, PHYHIP, PLEKHN1, TTC12, H3C13, ZNF735, GADD45G, ZNF622, RAB15, HDX,
AGO4, FTHL17, OGG1, PSME2, HLCS, SPOCK1, RNF19A, PENK, OCM2, GRPEL1, FAM181A, UQCRH, PLXND1, WASF2, TOR1B, HOXD4, FBXO3, SLC17A9, CLCN6, DPY19L3, C2CD2L, KDM4C, LPXN, COG5, SPAG1,
ASGR2, SLURP2, COX6A1, SHISA2, OR8K3, NUP93, TACR2, MYG1, SPACDR, PRPSAP1, BOK, ZNF213, MIDEAS, SAP130, ZNF680, SLC25A16, EIF3C, PCYOX1L, CHD6, MUC5B, PHLPP2, DISP3, KDM4B, SLC22A10, FZD9,
PSMG4, TKTL2, CATSPERE, MTX1, CHORDC1, ARHGEF6, PLA2G3, MDM2, ASB10, G0S2, UBE2D3, GUK1, CDK3, B3GNT3, SFPQ, SBK1, FSIP1, FBXL4, MOGAT3, NLRP10, EVI5L, LONRF1, KRTAP9-6, NXF2, BEAN1,
ZNF331, MAP7D2, B3GLCT, TRIM40, MARCKSL1, AKR1C1, PLXNB1, CYLD, SH2D4B, SNF8, SNRNP40, PTGER1, PLPPR4, SUOX, HNRNPA0, MZF1, GNAT1, DMBT1, ARLN, RAD17, DAZ3, CCDC154, FREY1, TAF1L, CENPN,
DDB2, CD33, P3H2, CACNA1A, RANBP3L, CCT8L2, HBG1, GTF2IRD1, CD44, GPR61, MTERF2, SLC25A5, CSNK1A1L, FRRS1, CYP8B1, RAB17, FIZ1, KIF7, PUM1, ZNF548, TLK1, CHST11, CDK5R1, OR6S1, PCDH15,
KRT13, TBC1D3I, CPSF1, DHX34, NPEPPS, INHBC, CYP2J2, N4BP1, NLRP6, TACR3, METTL15, C4BPB, OR2Z1, RPS3, KDM5D, ERLEC1, SIK2, RRAD, SPEM1, GGT6, ADAMTSL1, NLN, CD68, SGF29, LCN10,
SLC22A4, TMCO5A, MAGT1, IGSF21, FLYWCH2, RXFP4, DOC2A, AAK1, HPDL, NBPF3, PDE6A, ZNF518B, RPF1, PXK, SNTA1, SND1, NSUN6, ARL5B, PODXL, ASGR1, WIF1, BNIP2, SOST, PTRH1, HPCAL1,
PGAM2, ASRGL1, TMEM120A, NTM, ICOSLG, NPAP1, AP3M2, SHMT1, PRKAG1, SMG5, TMEM79, CACNB3, POLR2M, TFF1, RBM11, TIRAP, MAGEF1, NDUFAF1, PSD4, NABP2, CHMP4B, AURKA, SOS1, PANK4, GPATCH1,
SCARA3, LAMTOR2, TBX10, UPK2, KRTAP29-1, UBE2C, HPCAL4, RHOT1, LRRC7, CDH17, NNMT, RBM15B, ZNHIT2, VTA1, GLT8D1, CDC42BPB, XKR8, DUSP12, IFNL1, RNF111, TSNAX-DT, ARF4, SGPP2, GPRC5B, DCAF7,
ZNF23, CLASP2, TGM3, ZBTB24, SLC25A41, DLEU7, TRIM5, TGFBR3L, UNC93B1, SLC25A10, BECN2, SLC46A2, BTRC, PROZ, HPS1, PDE2A, RECQL4, CDCA2, YJU2, PPP1R3D, STRBP, SLC38A1, LCN15, TENM1, UBXN2A,
OR10G7, MSX2, CCDC112, FZD10, MLIP, LDHD, MYO3A, B3GNT9, P2RY4, ALDH3B1, CRTAC1, SMOC2, EPN1, NDUFB7, ADAM19, PCNX1, TBC1D31, MED12, MAP3K6, TRMT10C, CLCA4, UPF3B, OTOP1, NDFIP1, EXTL1,
TJP3, SLC29A4, FNDC10, TSSK6, MMP15, CYP2B6, SIRT6, ANKRD24, MANF, SMIM46, CAMSAP2, GCHFR, IARS2, OR7C2, SLAMF6, CNEP1R1, CCNT1, PELP1, NCAPH, CYP11A1, LEMD1, TNFSF14, TAS2R14, NDST1, TMEM177,
WWP2, CDON, PTPRK, DNAAF8, RRAS, LRMDA, EPS8L3, SLC68A1, YIPF7, PYGM, ZNF606-AS1, ABCG5, PEMT, CYP2S1, ZSCAN4, NCR2, KIR3DL1, RPL26L1, HLA-DMA, NDUFS5, IL10RA, CYFIP1, BCKDK, YWHAB, SMYD1,
CD207, PKD1, EZH2, COASY, SSX4B, SPDYE4, CARD8, IWS1, S100P, SLC22A8, KLF6, ZNF860, EOGT, RAB11FIP5, PNN, PSD3, WFDC10B, CACNA1E, SMLR1, TWF2, IL38, ACADVL, SLF1, NIBAN2, RASL10A,
NPNT, TAS1R1, KCNH3, UFC1, ZNF490, SRPK3, ZBTB8B, REPS1, HCRT, NR2C1, ARL15, TSR2, PPP1R8, SFRP5, DAND5, LRRC37A3, CCDC8, OR10S1, AGBL5, PARP2, DIPK1B, TSC22D4, MCM7, ELOVL5, VDR,
DNAJB13, VSIG8, CATSPERQ, CXXC5, ARPC5L, STARD9, TVP23B, DPRX, ZNF282, H3-4, MUTYH, FFAR2, WDR55, EEF2KMT, FTMT, PRRG3, SLC5A1, NDUFV1, PTPN18, SYNDIG1, NAIP, KCNK7, GPR158, PRKX, COA8,
PRAMEF15, PRAMEF5, L2HGDH, HSPA2, KIF26B, BAD, SLC39A4, SRSF3, SLC27A3, INF2, AZGP1, NT5DC4, RPS14, NDUFA5, KCNH8, MMS19, CDKN3, EXOSC4, PRCC, CDK15, GJC2, ITPKC, OR3A2, EIF3G, RPSA2,
GPC1, SEMA4B, AGK, NANOS1, DLGAP1, UHRF1, GRHL1, S100A12, HENMT1, ADAM8, P2RY2, AQP12B, UTS2B, OR1N1, SYS1, GRM4, ARHGEF16, USP4, TRPM6, FAM86B1, ZNF804A, OXCT2, ETAA1, TRIM49D2, CX3CR1,
ZFP92, AMOT, PHOSPHO1, FANCD2, ITPRIPL1, H2AC14, CIMAP1B, LRPAP1, SQSTM1, STXBP4, TBC1D24, JARID2, DENND3, WNT6, NR1H4, PRR35, HES2, PLAUR, CFAP119, NME1, ACKR3, FGFBP1, SEL1L3, VSTM5, EMC10,
STON2, RAB6B, TANGO6, C8B, DKC1, FAM90A1, GBA3, TLX2, DPYSL2, PNMA2, KLC4, ACER2, LOC102724652, DEGS2, GPSM3, ZKSCAN1, MGAM, NPIPB13, GPR68, ZBED1, DHRSX, HOOK1, LDOC1, TDRD15, MAGEC1,
CSDC2, KANTR, PREX1, SLURP1, GLOD5, DNAJC5, RUMY2, CASTOR1, TOMM40, TYSND1, ZBTB18, HMGB2, CLEC18C, TCIRG1, KCTD13, SYNE4, SRMS, SUPT3H, SLA2, STXBP2, CSPG4, BNIP1, PSMF1, RNF31, A4GALT,
SRXN1, SP9, BTBD6, ZFYVE21, NPTXR, SLC1A2, TCAF1, ETDB, PIKFYVE, ACOX2, FAM20C, ZFR, MYO18B, RCOR2, AP5Z1, KIAA1191, HROB, RAD54L, CHURC1-FNTB, KLHL13, LHX9, CFTR, KIF1A, ACOT8, LZTS2,
IHO1, DISP2, CHCHD6, EDN1, PSMD4, ADAMTSL4-AS2, BRME1, CHST8, SUPT4H1, HSF5, TH, SULT2B1, GARIN5A, ZNF74, CBARP, LRRC3C, STX2, VAX2, H2BC15, CORO2A, OCIAD1, PDE6G, HSPB3, SBK2, A3GALT2,
SYNPO, GUCA1B, NALCN, CREB3L1, ACAP3, DAG1, FLT1, FRMD6, CCDC194, GIPR, CXADR, KLK2, TMEM59, SPANXB1, RPN1, PRSS38, GRM3, TBCD, AMHR2, ARPC1B, CCNO, RFX6, SEC23A, MRI1, LNC-LBCS,
TMEM259, MSH2, FEZ2, TRPM1, SLCO1B1, SHISA4, MST1R, OR13C3, EEF1D, MED9, VSIR, EXOC3L2, AGO3, DSCC1, PTPRG, PDS5A, GRK7, INCA1, CLSTN2, SYSRN, S1PR5, RESP18, RSPH1, SLC6A4, RNASEH2A,
S100A7A, FAM234A, KRT86, ASCC3, ZNF483, AP5S1, CD22, DNAH1, SLC37A1, ACLY, ODAD4, CMTM2, LRRC45, ZNF253, JAK2, RPP25L, RETN, DCAF8, SCARA5, HOXC5, DYRK1B, PBX3, CAPN8, SLC6A5, SLC25A32,
ZNF484, TSPEAR, GML, NOL6, JAM2, DAZ1, KLRC1, GPR148, OR8D2, TMIGD1, MYO1E, SLC31A2, ADD1, CCDC9B, ARGLU1, CNGB1, ADM, SH2D2A, ACSM5, LEMD3, PRKAA1, EGFL7, ZNF256, STC1, ZNF384,
UBE2F, SLC28A1, CASR, HBA2, ITGB4, SMAP1, PEX39, KRT84, PTH2R, PCIF1, EEF1A2, MRPL49, FAU, UBXN1, IPO5, ACTR2, DBI, IL3, EIF3I, FST, EHD3, CWC25, LSAMP, NRROS, LTF,
NOL7, TSR1, CRISP2, CASP14, OR10W1, ZNF583, NCMAP, SMIM33, P4HTM, ORM1, TMEM126A, SPMIP1, SLC24A3, TOMM40L, SERPINB9, ARHGAP24, GPR63, DPP6, KDELR2, CHEK2, CHMP4C, P2RX1, MDFI, HERC3, TLDC2,
COX8A, HIF3A, LYST, DEPDC7, TBC1D10C, AKR1A1, SPDYE5, TTLL10, SEZ6L, PIGM, CHODL, QRFPR, PVR, GTF2IRD2B, ADGRE1, PYROXD2, FAM47B, CMTR2, CFAP73, UGT1A7, SUSD4, SPATA13, EIF4A1, BAZ2A, ZNF648,
CISD3, PLEKHF2, TBC1D14, CLEC14A, SNRPE, MCHR1, FGF16, ELOF1, DNAH12, UGT1A6, UBAP2, R3HDM1, EIF2D, RPL18A, MEA1, ZBTB41, NEUROG3, ESD, COL16A1, MUC5AC, FBXL3, PAX4, PDE6B, SLTM, BACE2,
MRFAP1L2, LTBP3, MYO7B, PLCL1, EPAS1, CPA4, PGLYRP1, CHPT1, ANGPTL2, DNAI7, TEDC1, IRAG1, RPL35, FANCG, SLC7A1, TMEM87B, COL4A3, CAV3, KRT85, LORICRIN, MAPKAP1, YTHDC2, KIF24, UBLCP1, PLA2G4D,
TERB1, UQCC6, PPM1M, UBE3D, SAAL1, WAS, AKTIP, PRXL2B, TMEM238L, FOSL2, E2F2, HES6, GTF3C1, ICAM2, WDR5B, NOTUM, PTGES2, ATRIP, TYRO3, NDUFAF6, SYCP2, PCDHAC2, PXMP2, TRMT61A, CLDN5,
TNNI1, GPR137B, NRM, PLD4, R3HDML, DACH2, ALKBH2, MON2, FRMD4A, TLX1, SLC8B1, SNED1, PIM3, OR10J5, RSPH10B, PDE7A, CPNE2, PURB, FOXD4, FOXD4L6, RIPK4, ST13, NIPSNAP2, EXOSC8, FAM240A,
MRPS6, NFAM1, DGKK, KRT36, IL1A, TRIM6-TRIM34, AGPAT3, GPATCH4, LILRB4, FAM240C, PNMA6F, SMIM20, CHST12, OTOF, COMMD5, ACAA1, MANEAL, CMC1, STEAP3, MPHOSPH9, PRR18, CXXC1, BAHCC1, RAET1E, HMX3,
AGGF1, COL12A1, FAIM2, MYNN, TIMP2, CMTM3, INAFM2, IL17REL, TLL2, ST3GAL1, EIF2S2, NOTO, TTYH1, PRSS50, ASXL1, SH3PXD2A, KRABD2, HAGH, FAHD1, SP7, DHRS12, VN1R2, RNF149, GFAP, CXCR5,
RHBG, TPTE2, XRCC6, NAT8, HOXC4, SPIN3, SLC27A5, OSBPL5, ARCN1, TRIP13, ST3GAL3, ANKDD1A, PAFAH1B2, GGTA1, PLAC8, INAVA, MASP2, UNC5A, LINGO4, NAA25, EMC8, ZW10, PLAAT5, EPOR, FAM149B1,
CHRNG, BOLA1, PBX4, TTC4, REPIN1, SERTAD3, CDADC1, NSUN5, RBMS1, MOB2, ZNF438, LGALS12, HYAL2, VBP1, SLC16A11, PDCD11, DNASE2, SIGLEC12, TTF2, CEACAM16, RBPJ, CTSK, TMC2, NFYA, SNAI3,
CTSH, CDH15, SH3GL3, AOC1, RPLP1, LRRC52, HMGN3, ZNF385B, TAF9, AK6, LMAN1L, KNCN, GFM2, NSA2, KIFC1, NDUFAF8, OR10Q1, DEFB134, DNAJB9, MS4A4E, DGKH, POMT2, PWWP3A, NBPF4, TSPAN15,
SOX21, BCL6B, LEAP2, DTNB, SCNN1B, PRR7, AGA-DT, SLC16A5, GTPBP6, CEPT1, ZNF691, EMC9, TES, ESPNL, FGF3, OAS1, CCNYL1, ANKAR, INIP, GSAP, PTP4A2, SRI, CNOT10, QPCT, WDFY2,
DCBLD2, IDH2, PEX14, UBL4B, ACP3, PITX3, ALOX15, CPSF3, CIMIP7, SCLY, PIP4K2B, ACTRT2, GPR78, ETF1, ZNF559, ZNF559-ZNF177, TMA7, TMBIM6, PRR23D2, EGR2, AMACR, ANXA11, CABP7, ATG5, ARHGAP19,
PLSCR3, SMAD2, SYNGR1, ERCC4, PHF10, FUT3, MYBPC2, MARK1, MZT2B, PPP1R2, IRF7, SLC29A3, ZNG1C, GSX1, FOXI3, CNTN2, NUP58, COL28A1, BCAP29, REEP4, TECR, LGI2, MOAP1, LYSET, HMGA2,
CIROZ, UBTD1, TSTD1, NKX2-2, RMND1, DCPH1, INTS5, TMEM87A, ZNF100, MRPL39, MOCS1, CDAN1, DIRAS3, ADGRD2, LINGO2, FBXL6, TMEM209, ZNF782, RNF207, RAET1G, OTOA, MYPOP, GNLY, PRR23A, TRPT1,
KLF17, MSL2, RCBTB1, TBC1D3, TBC1D3B, N4BP2L1, NUP155, CD244, SP8, LRRN2, CITED1, ERGIC2, THG1L, ERICH6B, ARVCF, KHDC1, RBL1, SBF1, AMER2, LTC4S, SLC52A3, DOK4, C2CD5, SEZ6, CHD4,
TUBB3, HMCN1, ZNF335, SLCO4A1, PROX2, THOC6, SLC16A8, FLT3LG, HSD17B3, TAL2, MMAB, ALPG, FSD1L, GALM, PLEKHM2, TSPAN7, PRAMEF6, OTULIN-DT, LDHAL6B, GIMAP7, CYSRT1, PCYT2, GNA15, ZFPM1, SPATA31C2

Gene set: NFIX
nuclear factor I/X (CCAAT-binding transcription factor). The protein encoded by this gene is a transcription factor that binds the palindromic sequence 5'-TTGGCNNNNNGCCAA-3 in viral and cellular promoters. The encoded protein can also stimulate adenovirus replication in vitro. Three transcript variants encoding different isoforms have been found for this gene. [provided by RefSeq, Aug 2012] (NCBI Entrez Gene Database, 4784)
Link: https://ncbi.nlm.nih.gov/gene/4784
